# ZNF230 (zinc finger protein 230)

Organism: Homo sapiens
Source: ChEA3, ARCHS4 co-expression library
Content: the 300 genes whose expression follows the factor's most closely across public RNA-seq samples

Co-expressed genes (300):
PHF20L1 VENTXP7 MAS1LP2 FAM199X CDC42BPB TCF23 ZNF713 IZUMO2 NFE2L1 RAD23B AP4S1 NACC1 C5AR2 EIF4G1 ZBTB8B ARF3 GANAB HCAR1 HDGF NPFFR1 U2AF2 ADGRD2 TRAF7 HDLBP GNB1
TSLIG3C CA5A HMGB3P12 TRIM73 MINK1 CNOT12 PCDHA9 ZNF716 OLA1P3 PKD1L2 DAB2IP BLTP2 ZC3H7B ZNF829 PRRC2A ZNF793 ATXN7L3 NLRP12 MGAT4B FER1L5 AMD1P4 SLC26A8 LRRC59 USHBP1 SREBF2
PRPF19 CYP3A43 ZNF101 ZNF674 OR7D2 CATIP MOGAT3 TAOK2 NOP9 GTF2IRD2 DVL1 ZNF774 INPPL1 LRRC57 PRR19 CLUH USP5 HNRNPUL2-BSCL2 STMND1 KIF1C MTFMT CATSPERG BAG6 FAM221A F2RL3
APP PTPA ANKRD52 MLEC CAPNS1 FAM168B TMEM105 MORN3 ZNF675 FAAP24 P2RX5-TAX1BP3 ZNF664 CCDC169 ABL1 NELFB SZRD1 TMEM266 CARM1 SLFN12L ATN1 GCN1 OCEL1 ZNF253 INTS1 MOGS
IPO7 MYO1C ATP1A1 KIR3DX1 POLN MRPS17P1 SCRIB YWHAG LINC02210 TRIM28 PLCB3 NUGGC CFAP74 HNRNPL ATP1A4 CENPB MPRIP AKT1 ZNF891 LAMTOR3 AP3D1 CTNNA1 ZNF667 SLC52A1 FAM120A
NMTRS-TGA3-1 IGHD1-1 IGHD1-14 IGHD1-20 IGHD1-26 IGHD1-7 IGHD1OR15-1A IGHD1OR15-1B IGHD2-21 IGHD4-11 IGHD4-17 IGHD4-23 IGHD4-4 IGHD4OR15-4A IGHD4OR15-4B IGHD5-12 IGHD5-18 IGHD5-24 IGHD5-5 IGHD5OR15-5A IGHD5OR15-5B IGHD6-13 IGHD6-19 IGHD6-25 IGHD6-6
IGHD7-27 IGHVIII-22-2 TRBD1 TRDD1 TRDD2 TRDD3 TRIM60P10Y PRKCSH ELOCP4 CHMP4B WNT9B RHBG IGHD3OR15-3A IGHD3OR15-3B SLC39A7 TSPY21P CCDC27 ELOCP13 OR8D2 SND1 KRTAP5-14P FBXL19 ZNF843 EEF2 ASB18
YWHAEP2 PCDHB1 ZNF512B GTF3C1 NMNAT1 MAS1 ZNF385C CCDC30 TSPY16P RRBP1 PRSS40A ZNF665 FADS6 MTND3P3 SLC71A3P INF2 ACTN4 TOPORS KDM5C TMEM63B BNIP3P28 PCDHGA6 IGHD2OR15-2A IGHD2OR15-2B EYS
MFN2 NIBAN2 PLXNB2 HYKK ZNF568 DAG1 UPF1 LMNB2 INGX GLYR1 LHFPL5 BCL2L14 RPL3P2 CNR2 PDZD7 ZNF556 CABP4 TLCD2 PKM ZNF264 FOXL2NB ELOCP9 MAP4 ZNF726 OR5B19P
UBTF CDY8P PCDHGA8 SEPTIN14 P4HB ZNF850 GIPC1 HNRNPUL1 SPATA6L MANSC1 CLSTN1 LZTS2 HNRNPUL2 SKI ZNF383 LAMP1 SMG5 TMEM68 RRN3P1 ZNF606 PLA2G4C ZNF557 NCOR2 SLC25A45 NUCB1
RNF222 KCTD19 MRPL50 MTND4P30 MTND3P20 LONRF2P2 SLC30A2 SLC27A4 NOMO2 PDCD6IPP2 HTN1 WHAMMP3 LETM2 PSPN DAZAP1 ZNF30 ZNF382 HYOU1 SCAF1 CLN3 HSCB KRT42P SLC24A4 DEPDC4 YBX1
FAM227A KIF6 TBC1D9B SBF1 CASP16P IL12RB1 PLCG1 CEP170B FLII CFAP92 ZNF598 SGK3 SUPT6H PPP5D1P IDO2 CYP27C1 SEC61A1 ZBTB3 APH1A MKRN9P DPY19L1P1 ZNF969P STPG1 MPV17L FAM9B
